# Murray Valley encephalitis virus ancC

Organism: Homo sapiens
Source: Enrichr library Virus-Host PPI P-HIPSTer 2020
Set type: human proteins that interact, or are predicted to interact, with a virus or viral protein
Resource: http://phipster.org/

Genes (38):
- ANXA11 (annexin A11)
- ANXA2 (annexin A2)
- ANXA7 (annexin A7)
- APP (amyloid beta precursor protein)
- BAG3 (BAG cochaperone 3)
- BIRC2 (baculoviral IAP repeat containing 2)
- BIRC3 (baculoviral IAP repeat containing 3)
- CDKN2A (cyclin dependent kinase inhibitor 2A)
- CTNNB1 (catenin beta 1)
- CUL1 (cullin 1)
- CUL3 (cullin 3)
- EP300 (EP300 lysine acetyltransferase)
- ESR1 (estrogen receptor 1)
- GIT2 (GIT ArfGAP 2)
- GRB2 (growth factor receptor bound protein 2)
- GRIN3A (glutamate ionotropic receptor NMDA type subunit 3A)
- H2BC21 (H2B clustered histone 21)
- HSPA4 (heat shock protein family A (Hsp70) member 4)
- HSPA5 (heat shock protein family A (Hsp70) member 5)
- HSPA8 (heat shock protein family A (Hsp70) member 8)
- ILK (integrin linked kinase)
- ING2 (inhibitor of growth family member 2)
- MSN (moesin)
- NCOR1 (nuclear receptor corepressor 1)
- NFKB1 (nuclear factor kappa B subunit 1)
- NOTCH1 (notch receptor 1)
- SFN (stratifin)
- SNX1 (sorting nexin 1)
- SNX6 (sorting nexin 6)
- SRC (SRC proto-oncogene, non-receptor tyrosine kinase)
- STAT3 (signal transducer and activator of transcription 3)
- TAP1 (transporter 1, ATP binding cassette subfamily B member)
- YWHAB (tyrosine 3-monooxygenase/tryptophan 5-monooxygenase activation protein beta)
- YWHAE (tyrosine 3-monooxygenase/tryptophan 5-monooxygenase activation protein epsilon)
- YWHAG (tyrosine 3-monooxygenase/tryptophan 5-monooxygenase activation protein gamma)
- YWHAH (tyrosine 3-monooxygenase/tryptophan 5-monooxygenase activation protein eta)
- YWHAQ (tyrosine 3-monooxygenase/tryptophan 5-monooxygenase activation protein theta)
- YWHAZ (tyrosine 3-monooxygenase/tryptophan 5-monooxygenase activation protein zeta)
